GO term: transsulfuration
Species: Homo sapiens
Database: Gene Ontology annotations
Description: The interconversion of homocysteine and cysteine via cystathionine. In contrast with enteric bacteria and mammals, Saccharomyces cerevisiae has two transsulfuration pathways employing two separate sets of enzymes.
Identifier: GO:0019346
Synonyms: transsulphuration
Parent terms: is a homocysteine metabolic process; is a proteinogenic amino acid metabolic process
Aspect: biological process
Evidence codes: IBA biological aspect of ancestor; IDA direct assay; IEA electronic annotation

Genes annotated directly (4):
- CBS (cystathionine beta-synthase): involved in, IEA
- CTH (cystathionine gamma-lyase): involved in, IDA PMID:19428278; IEA; IBA
- MPST (mercaptopyruvate sulfurtransferase): involved in, IEA
- MTHFD1 (methylenetetrahydrofolate dehydrogenase, cyclohydrolase and formyltetrahydrofolate synthetase 1): involved in, IEA
